PF-00477736
Homo sapiens, DGIdb

Targets (4):
- BRAF (B-Raf proto-oncogene, serine/threonine kinase): JAX-CKB
- CDKN2A (cyclin dependent kinase inhibitor 2A): JAX-CKB
- CHEK1 (checkpoint kinase 1): inhibitor; ChEMBL
- TP53 (tumor protein p53): JAX-CKB
